# Nr5a1 (nuclear receptor subfamily 5, group A, member 1)

Organism: Mus musculus
Source: DoRothEA
Confidence scale: A (highest, curated) to E (lowest, predicted from motifs or co-expression)

Confidence A, positive mode of regulation (11):
Amh, Amhr2, Cyp11a1, Cyp17a1, Cyp19a1, Cyp21a1, Mc2r, Nr0b1, Pou5f1, Sry, Star
